microRNA set: PDLIM1
Species: Homo sapiens
Database: miEAA, miRTarBase mature

microRNAs (4):
hsa-miR-92a-3p hsa-miR-26b-5p hsa-miR-320a-3p hsa-miR-504-5p
